# regulation of cardiac muscle hypertrophy in response to stress

Organism: Mus musculus
Source: Gene Ontology annotations
Aspect: biological process
Evidence codes: IEA electronic annotation; ISO sequence orthology

Any process that modulates the frequency, rate or extent of cardiac muscle hypertrophy in response to stress.

Genes annotated directly (2):
- Acacb (acetyl-Coenzyme A carboxylase beta): involved in, ISO; IEA
- Bmp10 (bone morphogenetic protein 10): involved in, IEA; ISO

Further genes annotated to more specific terms (9):
- Atp2b4 (ATPase, Ca++ transporting, plasma membrane 4)
- Errfi1 (ERBB receptor feedback inhibitor 1)
- Foxo1 (forkhead box O1)
- Lmna (lamin A)
- Mlip (muscular LMNA-interacting protein)
- Pparg (peroxisome proliferator activated receptor gamma)
- Ppp3ca (protein phosphatase 3, catalytic subunit, alpha isoform)
- Smad3 (SMAD family member 3)
- Trpc3 (transient receptor potential cation channel, subfamily C, member 3)

Identifier: GO:1903242
Parent terms: is a regulation of cardiac muscle hypertrophy; is a regulation of cardiac muscle adaptation; is a regulation of response to stress
Regulates: regulates cardiac muscle hypertrophy in response to stress
Child terms with annotated genes: negative regulation of cardiac muscle hypertrophy in response to stress (7); positive regulation of cardiac muscle hypertrophy in response to stress (2)
